# low-density lipoprotein particle receptor activity

Organism: Homo sapiens
Source: miEAA, miRPathDB GO Molecular function mature

microRNAs (3):
- hsa-miR-335-5p
- hsa-miR-4774-3p
- hsa-miR-5011-5p
